trichohepatoenteric syndrome 1
Caenorhabditis elegans, Alliance of Genome Resources disease annotations

A trichohepatoenteric syndrome that has material basis in homozygous or compound heterozygous mutation in the TTC37 gene on chromosome 5q15.

Identifier: DOID:0111415
Synonyms: SKIC3-RELATED CONDITION; THES1; TTC37-RELATED DISORDERS
Parent terms: is a trichohepatoenteric syndrome
Evidence codes: IEA electronic annotation

Associated genes (1):
- ttc-37 (TPR_REGION domain-containing protein): implicated via orthology, IEA based on SKI3 (Sce), SKIC3 (Hsa)
